hereditary pyropoikilocytosis
Drosophila melanogaster, Alliance of Genome Resources disease annotations

A hemolytic anemia characterized by microspherocytosis, poikilocytosis, and an unusual thermal sensitivity of red cells that has material basis in mutation in the alpha-spectrin or the beta-spectrin gene.

Identifier: DOID:0061026
Synonyms: HPP
Parent terms: is a autosomal recessive disease; is a hereditary elliptocytosis
Evidence codes: IEA electronic annotation

Associated genes (1):
- alpha-Spec (alpha Spectrin): implicated via orthology, IEA based on SPTA1 (Hsa)
